Organism: Mus musculus
Source: miEAA, GO Annotations indirect mature

microRNAs (9):
mmu-miR-664-3p, mmu-miR-3471, mmu-miR-17-5p, mmu-miR-503-5p, mmu-miR-5112, mmu-miR-139-5p, mmu-miR-3961, mmu-miR-582-3p, mmu-miR-142a-3p

microRNA set: C21-steroid hormone metabolic process (GO:0008207)
